# MP_INCREASED_LEYDIG_CELL_NUMBER

Organism: Mus musculus
Source: MSigDB 2026.2.Mm, Mammalian Phenotype Ontology

increased number of the interstitial cells found adjacent to the seminiferous tubules in the testicle that produce testosterone in the presence of luteinizing hormone

Members (47):
Egr4, Mad2l2, Zbtb16, Ptdss2, Star, Aspm, Prl3c1, Upk1a, Rfx2, Amh, Nr0b1, Dhh, E2f6, Kif18a, Cdkn2c, Mettl13, Sult1e1, Amhr2, Kit, Fanca, Wwox, Safb, Lhcgr, Ing2, Kitl,
H3f4, Fancm, Cnot7, Bmp8b, Six5, Ar, Taf4b, Cdk4, Xpa, Pot1a, Clcn2, Cyp19a1, Fancg, Map7, Men1, Nr5a1, Trim37, Bcl2l2, Tubb4b, E2f1, Patz1, Tsc22d3

Exact source: MP:0001152
